Organism: Homo sapiens
Source: Harmonizome dataset GO Cellular Component Annotations 2023
Set type: cellular component
Association: gene-cellular component associations from curated gene annotations
Measurement: association by literature curation

Genes (84):
ATG12, ATG14, ATG16L1, ATG16L2, ATG5, ATG9A, ATG9B, ATP13A2, AUP1, BECN1, C9orf72, CALCOCO2, CHMP1A, CHMP1B, CHMP2A, CHMP2B, CHMP3, CHMP4A, CHMP4C, CHMP5, CHMP6, CHMP7, CLN3, ENTPD4, FTH1,
FTL, FYCO1, GABARAP, GABARAPL1, GABARAPL2, GABARAPL3, HSPA8, HTT, IRGM, JMY, LAMP2, LRRK2, MAP1LC3A, MAP1LC3B, MAP1LC3B2, MAP1LC3C, MAPK15, NBR1, NCOA4, OSBPL7, PEG3, PIK3C3, PIP4K2A, PIP4K2B, PIP4K2C,
PLEKHM1, PRKD1, RAB23, RAB24, RUBCNL, RUFY4, SH3GLB1, SNAP29, SQSTM1, STING1, STX17, TBC1D12, TBC1D14, TBC1D25, TBC1D5, TECPR1, TEX264, TP53INP1, TP53INP2, UBQLN1, UBQLN4, ULK1, ULK2, ULK3, UVRAG,
VMP1, VPS33A, VTI1A, WASHC1, WDFY3, WDR81, WIPI1, WIPI2, ZFYVE1

Set: autophagosome
A double-membrane-bounded compartment in which endogenous cellular material is sequestered; known as autophagosome in yeast. (Gene Ontology, GO_0005776)
Link: http://amigo.geneontology.org/amigo/term/GO:0005776
